methylmalonic acidemia cblA type
Xenopus laevis, Alliance of Genome Resources disease annotations

A methylmalonic acidemia characterized by autosomal recessive inheritance, defects in the synthesis of AdoCbl, vitamin B12 therapy responsiveness and that has material basis in homozygous or compound heterozygous mutation in the MMAA gene on chromosome 4q31.

Identifier: DOID:0060742
Synonyms: cblA methylmalonic acidemia; cobalamin A disease; MACA; methylmalonic acidemia cb1A type; methylmalonic acidemia due to methylmalonyl-CoA mutase deficiency; methylmalonic aciduria (cobalamin deficiency) cblA type
Parent terms: is a methylmalonic acidemia
Evidence codes: IEA electronic annotation

Associated genes (1):
- mmaa.L (metabolism of cobalamin associated A L homeolog): implicated via orthology, IEA based on MMAA (Hsa)
